Langat virus nonstructural protein NS5
Homo sapiens, Enrichr library Virus-Host PPI P-HIPSTer 2020

Set type: human proteins that interact, or are predicted to interact, with a virus or viral protein
Resource: http://phipster.org/

Genes (15):
STAT1, BAG3, EP300, CTNNB1, COQ7, GRB2, SPTAN1, BRCA1, HSPA8, YWHAG, APP, YWHAE, HSPA5, YWHAB, YWHAQ
